Transcription factor: ZNF596 (zinc finger protein 596)
Species: Homo sapiens
Database: ChEA3 tissue library, lung
Content: genes co-expressed with the factor in samples of this tissue

Co-expressed genes (300):
ZNF345, METTL6, MISFA, RPL23AP53, SLC25A51, ERVK3-1, PRR19, RP11-383G6.4, COPS9, NOL12, RP11-111F5.5, ZNF705CP, BUD31, MDP1, RPL23AP32, SYNJ2BP-COX16, RP11-231I13.2, TAT, IQCC, MIPEPP3, RP11-458D21.5, RP11-475I24.9, KCP, TMA16, RP11-502M1.1,
RRN3P2, VMA12, RPL23AP65, TEN1, RP11-15H20.8, PTRH1, RP11-73B2.6, MAP1LC3B2, SLC6A21P, PSMA2, UCHL3, SLC71A3P, CCDC70, RP11-763B22.3, NDUFV2P1, RP11-104G3.2, TPTE2P2, RP11-504P24.3, RPS26P31, CTD-2206N4.4, SMURF2P1, MRPS18C, RP11-474N8.9, DPPA2P3, LRRC74BNL,
FAM182B, RPUSD4, PIGBOS1, RP11-108M9.5, WDR83OS, MATN1, MRPL32, PLG, BMS1P4, RP3-465N24.5, DGUOK, TIMM21, HNRNPA1L3, CH17-13I23.3, TSTD3P, ANKRD45, FER1L5, NKAIN3, AAMDC, TUNAR, HNRNPA1P73, SRA1, PSPHP1, AL645728.1, EFCAB11,
MRAP, CDH9, CHMP4A, RP11-208G20.2, INTS12, GLUD1P3, LINC00674, KIF9, RP11-583F2.1, MRLN, IMMP1L, ANAPC10, ARMH4, H2AZ1, SERGEF, VCF1, SLC68A1, CWC15, UBXN8, RP11-386I23.1, COPS4, AC144530.1, UTP11, DEFB109D, DEFB109A,
BEND3P2, RPL21P122, LGALS17A, OR5D18, TTLL2, RANP7, B3GALT1, TGDS, NDUFAB1, COMMD1, OR5D3, RP11-267J23.4, ZC3H10, JMJD6, RPL7P32, MRPL22, RP11-113D6.10, RP11-698E18.1, TBC1D3P4, UMOD, STPG4, GUSBP1, HNRNPCP2, CATSPERB, ZNF321P,
SSX9P, DUSP11, OR8H3, RP11-218E15.1, OR10Q2P, MITD1, RP11-407P15.1, EXOSC8, PPIAP11, RBMY1A3P, RP1-92C4.1, RPL30P9, SLC25A53, ADRB3, BRK1P2, USP9YP35, RP11-136I13.2, PPIAP21, CCDC200, RP11-332E19.1, RPL37P21, KRTAP19-11P, RPS28P1, OR4C4P, RP11-346K17.3,
RP11-707M1.7, RP11-46D6.4, RAF1P1, CRYGGP, POLR3KP1, SFPQP1, LDHAP4, RP13-577H12.3, RP11-528A4.3, NDUFB2P1, AC027612.6, OR5AC2, CCNJP1, FAM91A3P, TAAR4P, AC132479.4, KDM8, RP11-321E2.7, CTC-320C6.1, KRTAP19-8, TUBB8P5, KRTAP10-11, RP11-119H12.1, SLC12A3, OR4A44P,
AC083760.1, RP11-504E21.1, RP5-1033K19.2, ZNF843, UTS2, SIRT5, MTATP6P14, MTCO1P43, RP5-1108M17.5, RP11-421N10.1, RGPD3, RP11-684B20.1, RP11-485B17.10, ZNF736P8Y, CYP4F25P, NUP42, MRPL46, RP11-285A15.1, DPRXP7, RFPL4AP7, RP11-15D14.1, RP11-467J12.3, TTC36, RP3-508D13.1, OR8S21P,
OR6Y1, RP11-145E5.5, RP11-58H15.3, FAM90A16, RP11-369J21.13, SAP18, RP11-511B23.4, TGIF2LY, AC062016.1, HMGN2P36, RPL7P47, MTND2P7, CASP1P1, OR2H4P, RP11-815N9.2, CIAO2AP1, TOMM22P5, ZNRD2, RP11-465B22.3, OR5AN1, CTD-2183H9.7, CTC-436K13.4, CCNG2P1, AC006335.2, DPPA5P2,
RP11-41L14.1, MCPH1, TCEA1P1, RP11-74D3.2, MTND4P3, DEFB121, SIGLEC8, PGCKA1, RP11-144M17.1, CDY3P, TMEM128, KRTAP4-3, H1-8, RP4-614O4.11, VSX2, KCNC2, LEKR1, CTD-2568A17.1, PMS2P10, PCMTD1P1, AGXT, RP3-454G6.2, MTLN, AC009237.5, NIFKP8,
RP11-849H4.2, RP11-747I9.1, ATE1OSP, SLIRP, RP11-65N13.6, FAM90A23, UBE2WP1, CEACAMP4, FAM86FP, CTC-451A6.5, OR7E145P, FUT4, RP3-425C14.7, FAM27B, RP11-323C15.1, PRR32, PUS3, RP11-240B13.2, ST7, RP11-294C11.10, RP4-800G7.3, TMSB4XP2, ALKBH6, IGLON5, COPS8,
HNRNPA1P7, NIPA2P5, RP11-301M17.1, RP1-180M12.1, TRAPPC4, CDRT15P10, TRMT44, SLC25A34, PGAM1P1, OR5J2, MRPL39, RP11-381O7.3, NXT1, NBDY, RP11-756A22.7, RP11-113D19.9, RP11-578F21.2, AC005786.3, HNRNPA3P13, ASTE1, AC093826.1, SMIM26, OR10A5, GPS2P1, CAPZA2
